Organism: Homo sapiens
Source: Harmonizome dataset GeneRIF Biological Term Annotations
Set type: biological term
Association: gene-biological term associations from literature-supported statements describing functions of genes
Measurement: association by literature curation

Genes (515):
AAAS, ABCA1, ABCB1, ABCC1, ABCC4, ABCD3, ABCG2, ACKR2, ACO1, ACTB, ACTN2, ADAMTS2, ADGRG6, AFF4, AGO1, AGTR1, AHR, AIFM1, AIPL1, AJUBA, ALS2, ALX4, ANGPT1, ANGPT2, ANXA2,
AP2B1, AP3B1, APOB, APOBEC3C, APOE, APP, ARHGAP35, ARL13B, ARL6, ARRB2, ASH2L, ATAD3A, ATG13, ATM, ATOX1, ATP12A, ATP1A1, ATP1B1, ATP2B2, ATP6AP1, ATP7A, ATRX, AURKA, AURKB, BEST1,
BIRC5, BLOC1S1, BMP2, BMP4, BRAF, BRCA1, BRCA2, BUB1B, C1GALT1, C1GALT1C1, CA9, CALCA, CALD1, CAMK2B, CAMSAP2, CANX, CAV1, CBS, CCDC124, CCM2, CCNB1, CCNE1, CD151, CD2, CD28,
CD36, CD86, CDC14B, CDC25C, CDC6, CDCA8, CDH1, CDH5, CDK1, CDKN1A, CDKN1B, CDKN2A, CDT1, CDX2, CEMIP, CENPA, CENPF, CENPU, CENPW, CEP135, CFTR, CHD4, CHEK1, CHEK2, CHRNA7,
CIITA, CIT, CKAP2, CLDN1, CLDN5, CLIC5, CLIP1, CLN3, CLN6, CLSPN, CNN1, CNTROB, COL6A1, COL6A3, COPS5, CPAP, CPS1, CRY1, CRYAA, CRYAB, CSPP1, CTCF, CTH, CTNND2, CTSE,
CUL4A, CXCR2, CYLD, CYP2C8, DACH1, DAXX, DBT, DDB1, DDX1, DDX11, DIAPH3, DIO3, DLGAP5, DLK1, DLL4, DMC1, DMD, DNAAF11, DNAJC10, DNM2, DNMT1, DNMT3B, DPYSL2, DPYSL5, DTL,
DUSP5, DZIP1, ECT2, EGFR, EIF1AX, EIF2A, EIF2AK3, ENAM, ENO1, EP400, ERCC2, ESR1, ESR2, EZR, F2, F2R, F3, F7, F9, FAIM2, FANCF, FANCI, FAS, FASLG, FBXW7,
FGF2, FGG, FHL2, FLG, FOLH1, FOXI1, FOXO1, FOXP3, FPR1, FPR3, FRG1, FTL, FXYD3, FYN, GABARAPL2, GATA4, GBA1, GBF1, GEMIN6, GEMIN7, GEMIN8, GGT1, GJA1, GJB1, GLI1,
GMNN, GNRH1, GNRHR, GORASP1, GORASP2, GP1BA, GSK3B, H1-2, H1-4, H1-7, HAUS8, HBE1, HCRT, HDAC3, HEPACAM, HLA-B, HMGB1, HOXA13, HOXB2, HOXB4, HSD17B4, HSPD1, HTRA2, ICOS, IFNG,
IFT140, IL10, IL2, IL2RA, IL6, INO80, INS, ITGA8, ITGAE, ITGAM, ITGB1, ITGB4, ITPR1, ITPRID2, JARID2, KAT5, KCNJ1, KCNJ2, KCNN2, KDM6A, KIF11, KIF13A, KIF1C, KIF20A, KIF3A,
KIF3B, KIFAP3, KLC1, KLF5, KNL1, KRIT1, KRT18, KRT8, LAMTOR2, LAT, LATS2, LEF1, LEP, LFNG, LGALS13, LHCGR, LIG3, LIMK2, LMNA, LPL, LRP1, LRP5, LRP6, MAP1LC3A, MAPT,
MARCKS, MBD1, MC1R, MCM4, MCPH1, MDC1, MECP2, MEIOB, MESD, MGMT, MIR21, MIR34A, MISP, MLC1, MME, MMP14, MMP9, MMS19, MND1, MT3, MTSS1, MUTYH, MYD88, MYO1A, NAA20,
NAA25, NAT2, NCOR2, NCSTN, NDC80, NEDD4, NEDD8, NEK1, NEK6, NEK7, NEXMIF, NF1, NFAT5, NFIL3, NHEJ1, NKD2, NOG, NPHS2, NPR1, NPR2, NPY, NR1H2, NRAS, NSUN2, NUCLEOLIN,
NUMA1, NUP107, NUP160, NUP88, NUP98, OCLN, ODF2, PAPPA, PARK7, PARP1, PARP2, PARVB, PDCD10, PDGFA, PDZK1, PEX19, PGR, PHB2, PHF1, PHF13, PHOX2B, PI3, PKD2, PLA2G4A, PLA2G7,
PLIN3, PLK1, PNPLA2, POLG, POSTN, POT1, POU3F1, PPARG, PPARGC1A, PPFIA1, PPIA, PPP1R12A, PPP1R15A, PRMT1, PSIP1, PSKH1, PSMC3IP, PTAFR, PTEN, PTPA, PTPN11, PTPRF, PTS, PXN, RAB11FIP1,
RAB21, RAB22A, RAB7A, RAB9A, RAC1, RAD9A, RAE1, RANBP1, RARA, RASSF1, RB1, RBM24, RBMX, RCAN1, REC8, RECQL4, REEP3, REEP4, RELA, RETNLB, RHOA, RIC1, RIC3, RIN1, RINT1,
RNF144A, RPGR, RPS6KB1, RRM2, RTN4, RUBCN, RUNX1, S100A2, S100B, SACK1H, SASS6, SCD, SCN1B, SCN5A, SELL, SERTAD2, SGK3, SHH, SHPK, SKP2, SLC11A2, SLC16A2, SLC19A1, SLC23A2, SLC31A1,
SLC51A, SLC51B, SLC6A3, SLC9A1, SLCO4A1, SLK, SMC1A, SMPD2, SMTN, SNAPC2, SOCS1, SOCS3, SOX18, SOX2, SOX4, SP1, SPC25, SPECC1L, SPOP, SPTA1, SRC, SSBP1, STAR, STAT3, STIL,
STRAP, SUPT16H, SUPV3L1, SYNGAP1, TACC3, TACR1, TAF15, TAGLN, TARDBP, TASP1, TBX21, TEK, TERF1, TERT, TFG, TGFA, TGFBR3, THEM4, TLR2, TLR3, TLR4, TLR9, TNFSF11, TNFSF13B, TNNC1,
TNNI3, TNNT2, TNPO3, TOP2A, TOPBP1, TP53, TRA, TRB, TRPM8, TRPV1, TRPV5, TSG101, TSSK6, TTK, TUBG1, TUBGCP5, TUG1, TWIST2, TYMS, UBA3, UHRF1, UMOD, USP39, USP7, VASP,
VBP1, VCAM1, VEGFA, VHL, VWF, WNT2, WNT5A, WNT7B, WWP2, XPO1, ZFYVE16, ZFYVE26, ZIC3, ZNF703, ZWINT

Gene set: proper
